Organism: Mus musculus
Source: MSigDB 2026.2.Mm, GO biological process

Members (6):
Adrb2, Afdn, Elovl4, Grip1, Igsf11, Syne1

Gene set: GOBP_REGULATION_OF_MINI_EXCITATORY_POSTSYNAPTIC_POTENTIAL
regulation of mini excitatory postsynaptic potential
Exact source: GO:0061884
